# centriole (GO:0005814)

Organism: Caenorhabditis elegans
Source: WormEnrichr library GO Cellular Component GeneRIF
Set type: genes linked to the term through PubMed papers that mention both

Genes (24):
- ajm-1 (Apical junction molecule;Apical junction molecule ajm-1)
- cdk-11.1 (Cyclin-dependent kinase 11.1)
- cdk-11.2 (Cyclin-dependent kinase 11.2)
- che-10 (Rootletin)
- cki-2 (Cyclin-dependent kinase inhibitor domain-containing protein)
- cyl-1 (Cyclin L homolog cyl-1)
- grdn-1 (Girdin homolog)
- gsp-1 (Serine/threonine-protein phosphatase PP1-alpha)
- gsp-2 (Serine/threonine-protein phosphatase PP1-beta)
- klp-15 (Kinesin motor domain-containing protein)
- klp-16 (Kinesin motor domain-containing protein)
- klp-18 (Kinesin motor domain-containing protein)
- lin-23 (F-box domain-containing protein;F-box/WD repeat-containing protein lin-23)
- pptr-2 (Serine/threonine protein phosphatase 2A regulatory subunit)
- sas-4 (Spindle assembly abnormal protein 4)
- sas-5 (Spindle assembly abnormal protein 5)
- sas-6 (Spindle assembly abnormal protein 6)
- sas-7 (Spindle assembly abnormal protein 7)
- sel-10 (F-box/WD repeat-containing protein sel-10)
- sep-1 (Separin homolog sep-1)
- spd-1 (Protein regulator of cytokinesis 1)
- spd-2 (Spindle-defective protein 2)
- tbg-1 (Tubulin gamma chain)
- zyg-1 (putative serine/threonine-protein kinase zyg-1)
